Organism: Homo sapiens
Source: Gene Ontology annotations
Aspect: molecular function
Evidence codes: EXP inferred from experiment; IEA electronic annotation

Genes annotated directly (1):
- RIDA: enables, EXP PMID:22094463; IEA

GO term: 2-iminopropanoate deaminase activity
Catalysis of the reaction: 2-iminopropanoate + H2O = NH4+ + pyruvate.
Identifier: GO:0120243
Parent terms: is a 2-iminobutanoate/2-iminopropanoate deaminase activity
